aspartic endopeptidase activity, intramembrane cleaving (GO:0042500)
Rattus norvegicus, miEAA, GO Annotations indirect mature

microRNAs (1):
- rno-miR-30a-5p
